Organism: Canis lupus familiaris
Source: Gene Ontology annotations
Aspect: biological process
Evidence codes: IEA electronic annotation

Genes annotated directly (2):
- XDH (xanthine dehydrogenase): involved in, IEA
- URAD (ureidoimidazoline (2-oxo-4-hydroxy-4-carboxy-5-) decarboxylase): involved in, IEA

GO term: hypoxanthine catabolic process
The chemical reactions and pathways resulting in the breakdown of hypoxanthine, 6-hydroxy purine, an intermediate in the degradation of adenylate. Its ribonucleoside is known as inosine and its ribonucleotide as inosinate.
Identifier: GO:0009114
Synonyms: hypoxanthine breakdown; hypoxanthine catabolism; hypoxanthine degradation
Parent terms: is a purine nucleobase catabolic process; is a hypoxanthine metabolic process
